# Exhausted CD8+ T cell, Undefined, Melanoma

Organism: Homo sapiens
Source: CellMarker 2.0
Tissue: Undefined
Condition: Melanoma

Marker genes (12):
- CTLA4 (cytotoxic T-lymphocyte associated protein 4): experiment (PMID 33575475)
- CXCL13 (C-X-C motif chemokine ligand 13): experiment (PMID 33575475)
- CXCR6 (C-X-C motif chemokine receptor 6): experiment (PMID 33575475)
- GIMAP6 (GTPase, IMAP family member 6): experiment (PMID 33575475)
- HAVCR2 (hepatitis A virus cellular receptor 2): experiment (PMID 33575475)
- HSPB1 (heat shock protein family B (small) member 1): experiment (PMID 33575475)
- HSPH1 (heat shock protein family H (Hsp110) member 1): experiment (PMID 33575475)
- IRF4 (interferon regulatory factor 4): experiment (PMID 33575475)
- LAG3 (lymphocyte activating 3): experiment (PMID 33575475)
- LAYN (layilin): experiment (PMID 33575475)
- PDCD1 (programmed cell death 1): experiment (PMID 33575475)
- TIGIT (T cell immunoreceptor with Ig and ITIM domains): experiment (PMID 33575475)

Cell Ontology: CL:0000625
Papers: Single-cell RNA-sequencing analyses identify heterogeneity of CD8+ T cell subpopulations and novel therapy targets in melanoma. Molecular therapy oncolytics 2021 (PMID 33575475)
